L-arginine transmembrane export from vacuole
Candidozyma auris, Gene Ontology annotations

The directed movement of L-arginine out of the vacuole, across the vacuolar membrane.

Identifier: GO:1990818
Parent terms: is a amino acid transmembrane export from vacuole; is a L-arginine transmembrane transport
Aspect: biological process
Evidence codes: IEA electronic annotation

Genes annotated directly (1):
- B9J08_001241: acts upstream of or within, IEA
